Gene list: RNA stem-loop binding
Species: Homo sapiens
Database: Harmonizome dataset GO Molecular Function Annotations 2023
Description: Interacting selectively and non-covalently with a stem-loop in an RNA molecule. An RNA stem-loop is a secondary RNA structure consisting of a double-stranded RNA (dsRNA) stem and a terminal loop. (Gene Ontology, GO_0035613)
Link: http://amigo.geneontology.org/amigo/term/GO:0035613
Set type: molecular function
Association: gene-molecular function associations from curated gene annotations
Measurement: association by literature curation

Genes (21):
- DDX3X (DEAD-box helicase 3 X-linked)
- EPRS1 (glutamyl-prolyl-tRNA synthetase 1)
- FMR1 (fragile X messenger ribonucleoprotein 1)
- METTL16 (methyltransferase 16, RNA N6-adenosine)
- LARP6 (La ribonucleoprotein 6, translational regulator)
- ERVK-25 (endogenous retrovirus group K member 25)
- ERVK-11 (endogenous retrovirus group K member 11)
- LOC105376906
- MYH10 (myosin heavy chain 10)
- ERVK-10 (endogenous retrovirus group K member 10)
- ERVK-8 (endogenous retrovirus group K member 8, envelope)
- CPEB3 (cytoplasmic polyadenylation element binding protein 3)
- ERVK-18 (endogenous retrovirus group K member 18)
- ZC3H12A (zinc finger CCCH-type containing 12A)
- RC3H2 (ring finger and CCCH-type domains 2)
- DHX9 (DExH-box helicase 9)
- RC3H1 (ring finger and CCCH-type domains 1)
- DDX56 (DEAD-box helicase 56)
- ERVK-7 (endogenous retrovirus group K member 7)
- CSDE1 (cold shock domain containing E1)
- ERVK-6 (endogenous retrovirus group K member 6, envelope)
